Organism: Homo sapiens
Source: KEA3, mentha library
Content: binding partners from mentha

Interacting proteins (31):
ARL1, BCL2L11, CALM3, CASP10, CDC42, CREB3L3, ELAVL1, FBL, FBXO25, MAGEA6, MMGT1, MOV10, MYO1C, OSBPL5, PAK2, PSMB1, PSMC4, RACK1, RUVBL2, SMURF1, SSR4, SUPT6H, TM9SF4, TULP3, UBA1,
UBC, UBE2N, UBE2V1, XPO1, XRCC3, ZMAT3

Kinase: RIOK3 (RIO kinase 3)
